Disease: Charcot-Marie-Tooth disease type 6
Species: Saccharomyces cerevisiae S288C
Database: Alliance of Genome Resources disease annotations
Description: A Charcot-Marie-Tooth disease that is characterized by early-onset optic atrophy resulting in progressive visual loss and peripheral axonal sensorimotor neuropathy with highly variable age at onset and severity.
Identifier: DOID:0080068
Synonyms: Charcot-Marie-Tooth disease 6; CMT6; hereditary motor and sensory neuropathy type 6; hereditary motor and sensory neuropathy, type VI; hereditary motor and sensory neuropathy VI; HEREDITARY MOTOR AND SENSORY NEUROPATHY WITH OPTIC ATROPHY
Parent terms: is a Charcot-Marie-Tooth disease
Evidence codes: IEA electronic annotation

Associated genes (3):
- BUD17 (putative pyridoxal kinase BUD17): implicated via orthology, IEA based on PDXK (Hsa)
- FZO1 (mitofusin): implicated via orthology, IEA based on MFN2 (Hsa)
- BUD16 (putative pyridoxal kinase BUD16): implicated via orthology, IEA based on PDXK (Hsa)
